IKBKE human kinase ARCHS4 coexpression
Homo sapiens, Enrichr library ARCHS4 Kinases Coexp

Set type: genes whose expression correlates most with the named gene across public RNA-seq samples
Resource: http://amp.pharm.mssm.edu/archs4

Genes (299):
ACAP1, ADAM8, ADCY7, ADGRE5, AIF1, AKNA, ANXA11, AOAH, AP5B1, AP5Z1, APBB1IP, APOL3, ARAP1, ARHGAP25, ARHGAP27, ARHGAP30, ARHGAP4, ARHGAP45, ARHGAP9, ARHGDIB, ARHGEF1, ARPC1B, ARPC2, ARPC4, ARRB2,
ATP2A3, B2M, BCL3, BTK, BTN3A3, C11orf21, C3AR1, CAPG, CAPZB, CASP1, CASP8, CCDC88B, CCM2, CCR1, CCR5, CD14, CD244, CD300A, CD3E, CD4, CD48, CD5, CD53, CD6, CD68,
CD7, CDC42SE1, CH507-9B2.1, CHST11, CMTM6, CNPY3, CORO1A, CORO7, COTL1, CSF1R, CSF2RB, CSK, CTB-133G6.1, CTDSP1, CTSS, CTSZ, CYBA, CYBB, CYBC1, CYTH1, CYTH4, CYTIP, DBNL, DEF6, DENND1C,
DENND4B, DOCK2, DOCK8, DOK3, DPP7, EDEM2, EFHD2, EHBP1L1, EHD1, EMILIN2, EML3, EMP3, ERAP1, FAM78A, FCER1G, FERMT3, FES, FGD3, FGR, FKBP15, FMNL1, GBP2, GIMAP1, GIMAP1-GIMAP5, GIMAP4,
GIMAP5, GIMAP8, GMIP, GNAI2, GPR174, GPR68, GPSM3, GRB2, GRK2, GRK6, GRN, GSDMD, GSTK1, HCK, HCLS1, HK3, HLA-A, HLA-B, HLA-E, HRH2, ICAM3, IFI30, IFNAR2, IKZF1, IL10RA,
IL16, IL17RA, IL27RA, IL2RG, IL7R, INPP5D, IRF5, IRF9, ITGAL, ITGAX, ITGB2, JAK3, JUNB, KCNAB2, LAIR1, LAPTM5, LAT, LAT2, LCK, LCP1, LCP2, LGALS9, LILRB2, LIMD2, LPXN,
LRCH4, LRRC25, LSP1, LST1, MAN2B1, MGAT1, MOB3A, MRTFA, MSN, MVP, MX2, MYD88, MYO1F, MYO1G, MYO9B, NCF1C, NCF2, NCF4, NCKAP1L, NECAP2, NFKB2, NINJ1, NLRC5, NOD2, NR1H2,
NRROS, OAS2, OAZ1, OGFR, OSCAR, OSTF1, P2RY8, PARP10, PARP12, PARVG, PFN1, PIK3CD, PIK3R5, PILRA, PLCB2, PLEKHO2, PPM1M, PPP1R18, PPP6R1, PRAM1, PRKCD, PRKCH, PSD4, PSMB10, PSMB8,
PSME2, PSTPIP1, PTAFR, PTK2B, PTPN6, PTPN7, PTPRC, PVRIG, PYCARD, RAB37, RAC2, RAPGEF1, RASA3, RASAL3, RASGRP2, RASSF5, RCSD1, RELB, RGS14, RGS19, RHOG, RIN3, RIPK3, RIPOR2, RNASET2,
RNF166, RNPEPL1, RP11-1094M14.8, RPS6KA1, RUNX3, SAMHD1, SASH3, SBNO2, SELPLG, SEMA4A, SEPTIN9, SH3BP1, SHKBP1, SIGLEC9, SIPA1, SLAMF8, SLC15A3, SLC8B1, SP110, SPI1, SQOR, STAT6, STK10, STX11, STXBP2,
SUN2, SYK, TAGAP, TAGLN2, TALDO1, TAP1, TAP2, TBC1D10C, TBXAS1, TCIRG1, TGFB1, THEMIS2, TLR2, TMC6, TMC8, TNFRSF14, TNFRSF18, TNFRSF1B, TNFRSF4, TNFSF13, TNIP1, TRABD, TRADD, TRAF3IP3, TRANK1,
TRAV13-1, TRAV20, TRAV23DV6, TRBV24-1, TRIM21, TRIM38, TRPM2, TRPV2, TSC22D3, TWF2, TYK2, TYMP, TYROBP, UBA7, UNC13D, UNC93B1, VAMP8, VASP, VAV1, VSIR, WAS, WIPF1, ZAP70, ZYX
